Curated Gene Ontology annotations of one organism
Evidence codes: IDA direct assay; IPI physical interaction; ISS sequence or structural similarity

GTPase activity (molecular function, GO:0003924)
- L (RNA-directed RNA polymerase L): enables, ISS

protein binding (molecular function, GO:0005515)
- M (Matrix protein): enables, IPI with UniProtKB:Q12906 PMID:18337511

host cell Golgi apparatus (cellular component, GO:0044177)
- G (Glycoprotein): located in, IDA PMID:20605918

host cell cytoplasm (cellular component, GO:0030430)
- P (Phosphoprotein): located in, ISS
- L: located in, ISS
- N (Nucleoprotein): located in, ISS
- M: located in, ISS

host cell endomembrane system (cellular component, GO:0033645)
- M: located in, ISS

host cell membrane (cellular component, GO:0033644)
- G: located in, ISS

host cell nuclear membrane (cellular component, GO:0044200)
- M: located in, ISS

host cell nucleus (cellular component, GO:0042025)
- M: located in, ISS

virion membrane (cellular component, GO:0055036)
- G: located in, ISS

negative stranded viral RNA replication (biological process, GO:0039689)
- L: involved in, ISS

Organism: Vesicular stomatitis virus (serotype New Jersey / strain Ogden)
